fusion competent cell
Drosophila melanogaster, Alliance of Genome Resources curated wild-type expression

A mononucleate cell of the embryo that is committed to a muscle-specific program of differentiation but not yet fused. It undergoes limited additional proliferation. Many fusion competent cells fuse with a single muscle founder cell, taking on the identity of that founder cell.

Identifier: FBbt:00005085
Synonyms: FCM; fusion-competent myoblast
Parent terms: is a embryonic myoblast

Genes expressed here (20):
- Swip-1 (Swiprosin-1): (embryonic stage 15, immunohistochemistry) PMID:21896648; (embryonic stage 14, immunohistochemistry) PMID:21896648; 1 more
- sls (sallimus): (dorsal closure stage, immunohistochemistry) PMID:11709189; (embryonic stage 12, immunohistochemistry) PMID:11709189; 5 more
- Pak3 (Pak3): (embryonic stage 14, immunohistochemistry) PMID:23007650
- Vrp1 (Verprolin 1): (embryonic stage 13, immunohistochemistry) PMID:20701765; (embryonic stage 12, RNA in situ) PMID:17419994; 4 more
- rst (roughest): (embryonic stage 13, immunohistochemistry) PMID:11684659; (embryonic stage 13, RNA in situ) PMID:11684659; 2 more
- Mef2 (Myocyte enhancer factor 2): (embryonic stage 13, immunohistochemistry) PMID:11714674; (embryonic stage 14, in situ reporter) PMID:17988956; 2 more
- sns (sticks and stones): (embryonic stage 13, RNA in situ) PMID:17306790; (embryonic stage 15, in situ reporter) PMID:25474591; 8 more
- Delta (delta): (embryonic stage 11, immunohistochemistry) PMID:14757637
- blow (blown fuse): (embryonic stage 14, immunohistochemistry) PMID:21571220
- Fas3 (Fasciclin 3): (embryonic stage 11, protein expression) PMID:14757637; (embryonic stage 16, immunohistochemistry) PMID:21387145
- sing (singles bar): (embryonic stage 12, RNA in situ) PMID:17537424; (embryonic stage 11, RNA in situ) PMID:17537424; 1 more
- hbs (hibris): (embryonic stage 13, RNA in situ) PMID:11684662; (embryonic stage 13, immunohistochemistry) PMID:11684662
- CHES-1-like (Checkpoint suppressor 1-like): (embryonic stage 12, RNA in situ) PMID:22378636; (embryonic stage 11, RNA in situ) PMID:22378636; 1 more
- lmd (lame duck): (embryonic stage 13, immunohistochemistry) PMID:11714674; (embryonic stage 12, immunohistochemistry) PMID:11714674; 2 more
- jeb (jelly belly): (embryonic stage 11, protein expression) PMID:14757637
- WASp (WASp): (embryonic stage 14, immunohistochemistry) PMID:21571220
- rost (rolling stone): (embryonic stage 12, in situ reporter) PMID:9230076; (dorsal closure stage, in situ reporter) PMID:9230076; 8 more
- dock (dreadlocks): (embryonic stage 14, immunohistochemistry) PMID:22992459
- E(spl)m6-BFM (Enhancer of split m6, Bearded family member): (embryonic stage 14, in situ reporter) PMID:24191061; (embryonic stage 13, in situ reporter) PMID:24191061
- kn (knot): (embryonic stage 14, immunohistochemistry) PMID:20056681; (embryonic stage 12, immunohistochemistry) PMID:20056681; 1 more
